Organism: Homo sapiens
Source: Rat Genome Database disease ontology annotations
Evidence codes: IAGP association of genotype and phenotype

Genes annotated directly (1):
- OPTN (optineurin): IAGP from ClinVar; IAGP from ClinVar PMID:11834836; IAGP from ClinVar PMID:12789137; 17 more

Disease: Glaucoma 1, Open Angle, E
Identifier: DOID:9007708
Synonyms: GLC1E
Parent terms: is a primary open angle glaucoma
